cell gamma ray hypersensitive
Caenorhabditis elegans, WormBase phenotype annotations

Cells respond to a lower dosage of gamma rays or a shorter exposure compared to control animals.

Identifier: WBPhenotype:0001327
Parent terms: is a cell gamma ray response variant

Genes whose perturbation gives this phenotype (4):
- wrn-1 (ATP-dependent helicase wrn-1): (allele) WBPaper00035587
- mrg-1 (Mortality factor related protein 1): (RNAi) WBPaper00040569
- utp-20 (DRIM domain-containing protein): (allele) WBPaper00035587
- rad-54.L (DNA repair and recombination protein RAD54-like): (allele) WBPaper00056110
